Organism: Homo sapiens
Source: Enrichr library Orphanet Augmented 2021
Set type: genes associated with a disease
Resource: http://www.orphadata.org/

Genes (101):
ABCA8 ADGRB3 AGT AKAP6 ANK2 ARHGEF12 ASTN1 ASXL3 ATP1A2 ATP2B2 CADM2 CADM3 CDO1 CDR1 CHRD CNTN2 CNTN3 CNTN4 CNTN6 CPE CSRNP3 DENND2A DIXDC1 DLC1 DLG2
DMD ETV1 FAM13C FGF14 FNDC4 FREM1 GABRG1 GRIA2 GRIA3 GRIN2A GUCY1A2 ITSN1 KALRN KCND2 KCNT2 KIF1B LIFR LRCH2 LRFN5 LRRC4C LRRTM1 LSAMP MAGI1 MAGI2 MAP1B
MASP1 MPDZ NALF1 NFASC NOVA1 NRG3 NRXN1 NSG2 NTM OPCML PDE1A PDZRN4 PEG3 PHYHIPL PLCXD3 PLPPR1 PLPPR4 PPFIA2 PREX2 PROX1 PTPRD RAPGEF4 RBFOX1 RELN RGN
RGS4 RGS7BP ROBO2 RUNX1T1 SCN2A SEMA6D SGIP1 SHC2 SLC1A2 SLC30A10 SLC6A1 SNAP91 SORBS1 SORBS2 SOX5 SPHKAP ST8SIA3 STMN2 TCEAL7 TF THSD7A TMEFF2 TTC28 WASF3 ZFHX4
ZFPM2

Gene set: Lissencephaly syndrome, Norman-Roberts type ORPHA:89844
